Relations of Homo sapiens FNIP1 in curated interaction databases, through Pathway Commons

FNIP1 interacts with BRAF (BioGRID) [PMID 27353360]; BTRC (BioGRID) [PMID 25900982, 26091241]; CDC37 (BioGRID) [PMID 27353360]; CDK4 (BioGRID) [PMID 27353360]; CFTR (IntAct) [PMID 35156780]; COPS5 (IntAct/BioGRID) [PMID 26186194, 28514442, 33961781]; CUL2 (BioGRID) [PMID 32941802]; CUL3 (BioGRID) [PMID 35563538]; FBXW11 (BioGRID) [PMID 25332235, 25515538]; FEM1B (BioGRID) [PMID 32941802]; FLCN (IntAct/DIP/BioGRID) [PMID 17028174, 18403135, 27353360, 28656962, 33137092]; FNIP2 (IntAct/BioGRID) [PMID 18403135, 27353360]; GABARAP (IntAct/BioGRID) [PMID 20562859, 25126726]; GABARAPL1 (IntAct) [PMID 20562859]; GABARAPL2 (IntAct) [PMID 20562859]; GSK3A (BioGRID) [PMID 36779422]; GSK3B (BioGRID) [PMID 36779422]; HNRNPL (BioGRID) [PMID 28611215]; HSP90AA1 (BioGRID) [PMID 17028174, 27353360]; HSPA1A (BioGRID) [PMID 27353360]; HSPA1B (BioGRID) [PMID 27353360]; HSPA5 (BioGRID) [PMID 26496610]; HSPA7 (BioGRID) [PMID 27353360]; KIAA1549 (BioGRID) [PMID 27353360]; MAP1LC3B (IntAct) [PMID 20562859].
FNIP1 interacts with MAP1LC3C (IntAct) [PMID 20562859]; NR3C1 (BioGRID) [PMID 27353360]; OBSL1 (BioGRID) [PMID 31343991]; PRKAA1 (BioGRID) [PMID 17028174]; PRKAA2 (IntAct/BioGRID) [PMID 20562859]; PRKAB1 (BioGRID) [PMID 17028174]; PRKAG1 (IntAct/DIP/BioGRID) [PMID 17028174, 18403135]; PTGES3 (BioGRID) [PMID 27353360]; RAB7A (BioGRID) [PMID 34432599]; RRAGA (BioGRID) [PMID 24081491]; STIP1 (BioGRID) [PMID 27353360]; TRIM25 (BioGRID) [PMID 29117863]; VTA1 (BioGRID) [PMID 33961781]; YWHAG (IntAct/BioGRID) [PMID 36931259]; YWHAH (IntAct/BioGRID) [PMID 36931259].
FNIP1 is in a complex with FLCN (IntAct) [PMID 14681455, 18403135, 24095279, 31672913, 34597140].